# regulation of immune system process

Organism: Sus scrofa
Source: Gene Ontology annotations
Aspect: biological process
Further genes annotated only to more specific terms: 919
Evidence codes: IBA biological aspect of ancestor; IEA electronic annotation

Any process that modulates the frequency, rate, or extent of an immune system process.

Genes annotated directly (1):
- GGT1 (gamma-glutamyltransferase 1): involved in, IBA; IEA

Genes annotated directly: involved in, IBA (33):
- ZBTB26 (zinc finger and BTB domain containing 26)
- I3LI30
- A0A8W4FMG0
- ZBTB34 (zinc finger and BTB domain containing 34)
- CD200R1L (CD200 receptor 1 like)
- ZBTB39 (zinc finger and BTB domain containing 39)
- LOC100512285 (CEA cell adhesion molecule 1)
- ZNF41 (zinc finger protein 41)
- LOC110261334
- ZFP82 (ZFP82 zinc finger protein)
- ZBTB6 (zinc finger and BTB domain containing 6)
- HIC2 (HIC ZBTB transcriptional repressor 2)
- ZNF12 (zinc finger protein 12)
- ZNF510 (zinc finger protein 510)
- ZBTB45 (zinc finger and BTB domain containing 45)
- ZBTB37 (zinc finger and BTB domain containing 37)
- PATZ1 (POZ/BTB and AT hook containing zinc finger 1)
- ZBTB14 (zinc finger and BTB domain containing 14)
- PLAGL1 (PLAG1 like zinc finger 1)
- ZBTB2 (zinc finger and BTB domain containing 2)
- CEACAM20 (CEA cell adhesion molecule 20)
- ZBTB32 (zinc finger and BTB domain containing 32)
- ZNF32 (zinc finger protein 32)
- ZBTB17 (zinc finger and BTB domain containing 17)
- ZBTB20 (zinc finger and BTB domain containing 20)
- ZBTB49 (zinc finger and BTB domain containing 49)
- ZBTB12 (zinc finger and BTB domain containing 12)
- PIP (prolactin induced protein)
- A0A287BEC3
- A0A5G2RK01
- ZBTB33 (zinc finger and BTB domain containing 33)
- A0A5G2R220
- ZNF22 (zinc finger protein 22)

Genes annotated directly: involved in, IEA (14):
C5AR2, CD40LG, C5AR1, DUSP10, RAB7B, TLR3, ORM1, ISG15, THY1, BANK1, ZNF683, CASP8, IL2RA, SIAE

Identifier: GO:0002682
Parent terms: is a regulation of biological process
Regulates: regulates immune system process
Child terms with annotated genes: regulation of antigen processing and presentation (8); regulation of tolerance induction (5); negative regulation of immune system process (285); positive regulation of immune system process (574); regulation of leukocyte migration (118); regulation of leukocyte activation (285); regulation of immune effector process (209); regulation of mature B cell apoptotic process (2); regulation of mast cell apoptotic process (1); regulation of neutrophil apoptotic process (3); regulation of immune response (619); regulation of activation-induced cell death of T cells (2); regulation of hemopoiesis (189)
